# diflunisal

Organism: Homo sapiens
Source: DSigDB
Evidence: ChEMBL activity

Targets (1):
- HSD17B10 (hydroxysteroid 17-beta dehydrogenase 10): Potency 12589.3 nM; Potency 31622.8 nM
